Set: LINC01091
Species: Homo sapiens
Database: Enrichr library lncHUB lncRNA Co-Expression
Set type: genes whose expression correlates most with the named gene across public RNA-seq samples
Resource: https://amp.pharm.mssm.edu/lnchub/

Genes (100):
PRSS48, PRELID2, FRYL, ANKRD61, EXPH5, TEX50, POU5F2, RBM12B, VPS13C, POC1B-GALNT4, ANKDD1B, OR13H1, ZNF852, PUS7L, DNAH14, TAS2R19, ADGB, ZNF518A, RPGR, INO80D, SNX13, AVL9, TRIM2, TAS2R31, TAS2R13,
LRRIQ1, N4BP2L2, FSIP2, GPR52, CCDC122, SPDYE5, ARL5B, USP45, MACC1, CD200R1L, TYW5, CIBAR1, ARMC2, CFAP47, TRIM13, TSGA10, OCLM, MBD5, SLC9C1, MAK, TMEM33, TAS2R4, ACTR3C, CFAP54, NCR3LG1,
USP53, PLEKHA8, GLIPR1L1, TAS2R50, WDR74, RFX3, SPRY3, ZNF124, GCNT7, CFAP43, DNAH7, KDM7A, MTMR8, TMEM161B, GDAP2, ANKAR, SPATA12, BOLL, POC1B, PBOV1, ZBBX, LIN7C, UBE3D, SUGT1, DNAH3,
VPS13A, DGKH, ERLN, SPMIP2, DNAH12, UBN2, TAS2R30, TAS2R46, ARL13A, XPO4, PLEKHA3, FRK, SHPRH, ADAM32, ZNF460, TAS2R3, DIP2C-AS1, DNAH6, KCNRG, SLC60A2, GPR82, IL7, ARMC3, NFAT5, LCOR
